Organism: Homo sapiens
Source: Gene Ontology annotations
Aspect: biological process
Evidence codes: IBA biological aspect of ancestor; IEA electronic annotation; ISS sequence or structural similarity

Genes annotated directly (2):
- MYOG (myogenin): involved in, ISS; IEA
- PLEKHO1 (pleckstrin homology domain containing O1): involved in, IBA

Further genes annotated to more specific terms (56):
RPL11, RPL18, RPL35A, RPL31, RPLP1, ADGRB1, RPL19, RPL14, RPL13, RPL38, CD53, RPL37A, UBA52, RPL8, RPL12, RPL21, RPL35, RPL4, CAPN2, RPL27A, SCGB3A1, RPL10A, RPL13A, MAPK14, RPL36,
RPL7A, RPL18A, RPLP2, RPL34, RPLP0, RPL39, TMEM182, CFLAR, RPL29, RPL23A, RPL10, RPL30, RPL32, RPL36A, RPL37, RPL15, RPL41, RIPOR2, RPL27, RPL5, RPL9, EHD1, RPL3L, RPL28, EHD2,
RPL6, MYOD1, RPL24, RPL7, RPL17, RPL23

GO term: regulation of myoblast fusion
Any process that modulates the frequency, rate or extent of myoblast fusion.
Identifier: GO:1901739
Parent terms: is a regulation of syncytium formation by plasma membrane fusion
Regulates: regulates myoblast fusion
Child terms with annotated genes: negative regulation of myoblast fusion (47); positive regulation of myoblast fusion (9)
